Organism: Mus musculus
Source: MSigDB 2026.2.Mm, GO molecular function

Members (9):
- Hip1 (huntingtin interacting protein 1)
- Ank3 (ankyrin 3, epithelial)
- Palm (paralemmin)
- Dctn2 (dynactin 2)
- Epb41l3 (erythrocyte membrane protein band 4.1 like 3)
- Actr1a (ARP1 actin-related protein 1A, centractin alpha)
- Hip1r (huntingtin interacting protein 1 related)
- Jup (junction plakoglobin)
- Actr1b (ARP1 actin-related protein 1B, centractin beta)

Set: GOMF_CYTOSKELETAL_PROTEIN_MEMBRANE_ANCHOR_ACTIVITY
cytoskeletal protein-membrane anchor activity
Exact source: GO:0106006
